Transcription factor: NKX1-2 (NK1 homeobox 2)
Species: Homo sapiens
Database: ChEA3 tissue library, muscle
Content: genes co-expressed with the factor in samples of this tissue

Co-expressed genes (300):
ANKRD34B, KRT222, BEND4, HTR2C, GNGT1, TEX15, OTP, CALCB, GOLGA8CP, FOXI3, NOL4, COL6A5, RP4-791C19.1, ANKRD31, SPC25, FLT3, SLITRK5, AC105342.1, RAB6D, ZNF355P, RAB6C-AS1, PAX9, UGT8, CFHR4, OR2H1,
RP11-341D18.2, RP1-274L7.4, GABRG1, RP11-626K17.5, ACTR3BP2, SVOPL, MUC7, LRTM3, CYP7A1, CFHR5, GABRR3, CFAP65, CHIAP2, LRRC9, GRID2, BRS3, SPATA31D5P, TENT5D, DACH2, TDRD15, C18orf63, MC2R, ADAM18, ZNF804B, BARX2,
FOXD4L5, GS1-54N10.1, TMPRSS3, PIWIL1, ARMC3, BNIP3P41, NR2E1, ARHGAP42P1, MORC1, TOPAZ1, AMER2, ROCK1P1, GRM5, PCSK5, XRCC2, ADAM7, RAD51AP2, ZNF72BP, XKR7, MGAT4D, ADAM2, TRPC5, EXD1, DLGAP2, CTXN2,
TCP10L3, GRAMD4P3, GXYLT1P3, SCML4, CDH7, ABCC13, HHLA1, ST18, COL6A4P1, SLC15A5, USP17L11, AC008565.1, RP11-448K10.1, SLC17A3, RP11-64C12.3, ANKRD20A8P, ORC6, CCDC73, TCP11X2, REXO1L1P, DSG4, GOLGA8F, ST8SIA3, LMX1B, GRIN2B,
MMS22L, FCRL4, SERPINI2, LRRIQ1, USH2A, SLCO1A2, ANKRD20A3P, FIRRM, CYSLTR1, CNGB3, TUBBP5, DCDC1, ARHGAP42P5, MORC4, CSMD3, GALNTL5, VN2R3P, KSR2, GRM4, TBC1D8B, ADGRG4, OR11A1, LDHAL6CP, OR4A14P, RP11-241F15.3,
BAGE2, GPRC6A, RP11-1E11.2, TMEM45A, RNASE9, SALL1P1, SLCO1B1, ZNF733P, FRG2DP, AKR1B10P2, GABRG3, HTN1, ZNF101P1, RP11-1134I14.2, HAUS6P2, RFX4, PAK5, CFAP54, C1orf141, ABCA13, SSX6P, SLITRK2, DMBX1, NME7, DNAH6,
PHKBP1, PPIAL4G, OR4F17, SKINT1L, OPRM1, HRG, AC008132.13, BLOC1S6, CDC27P1, BOD1L2, ANKRD30BP2, CYLC1, OFCC1, ASB3, GK2, CTC-499B15.1, TCTN1, TBC1D32, TTLL9, ATP5MGL, ELAVL4, CTD-2311M21.2, RP11-618I10.2, ORC4, CHRNA7,
TCAM1P, RP11-574M7.1, MAB21L3, THAP12P5, XKR9, VN1R7P, NOS2P3, SAGE4P, GXYLT1P4, WDR72, MIPOL1, FTO, ANKRD36BP2, NPB, ODF2L, OTUD7A, RP6-22P16.1, ASTN2, KMO, GABRA1, ANKEF1, SLC17A6, DMC1, UMODL1, USP33,
AC125634.1, TAF1L, PACRGL, GNRHR2, SLC9A4, KCTD19, RGS13, CDC27P3, DNAH7, STXBP5L, KPNA5, HCFC2P1, CHST9, PCDHA4, DYNAP, PRSS16, TMCO5A, USP8P1, ZSCAN30, FAM9B, GABRG2, SRD5A1, DCC, GLYATL1, MRE11P1,
ZNF965P, CCDC122, KCNV1, HYDIN, RP11-166J5.1, DCAF4L2, ADGRV1, ONECUT2, RP11-342F21.1, STPG2, UGT2A1, MTND4P27, SCD5, C4orf36, PARP15, REDIC1, MGAT4C, RP11-331G2.6, EFCAB6, TMEM212, RP11-557C9.1, DNTTIP2, CTAGE16P, CIBAR2, RP11-153M7.3,
WDPCP, RP5-828K20.1, UGT2B29P, MARK2P11, DNAH8, GLIPR1L2, GPR12, AP002962.1, AGGF1P2, GAD2, PIK3C2G, TMPRSS11A, RP11-526D8.7, RP13-395E19.4, TEX28, SLC30A8, KLRG2, TPTE, TEX11, PABPC1P12, CCDC169, ACSM2B, WDR87, CFAP69, MROH2B,
SULT1B1, KLRD1, HTN3, SCGB3A2, MTARC1, BCRP2, HERC2P8, TAAR2, CLLU1, RP11-698E18.1, ESCO2, CCR6, RP11-308D16.2, MOBP, RGSL1, GABRB3, AOX3P, AC092646.1, C8orf34, HERC2P5, ATP10B, SMC1B, C1orf87, EYS, CFAP43
